# regulation of protein-containing complex assembly

Organism: Saccharomyces cerevisiae S288C
Source: Gene Ontology annotations
Aspect: biological process
Evidence codes: IDA direct assay; IEA electronic annotation; IGI genetic interaction; IMP mutant phenotype; IPI physical interaction

Any process that modulates the frequency, rate or extent of protein complex assembly.

Genes annotated directly (9):
- GAL83 (Gal83p): involved in, IGI with SIP1 PMID:9121458; IGI with SIP2 PMID:9121458; IEA
- GID12 (Gid12p): acts upstream of or within, IDA (has input SGD:S000217674) PMID:35650207
- POR1 (porin POR1): acts upstream of or within, IGI with TOM6 PMID:30738703; IMP PMID:30738703
- RAV1 (Rav1p): involved in, IMP PMID:11283612; IPI with VMA2 PMID:11283612; IPI with VMA1 PMID:11283612; IPI with RAV2 PMID:11283612; 5 more
- RAV2 (Rav2p): involved in, IGI with RAV1 PMID:11283612; IPI with SKP1 PMID:11283612; IPI with RAV1 PMID:11283612; IGI with RAV1 PMID:11844802; 1 more
- SIP1 (Sip1p): involved in, IGI with GAL83 PMID:9121458; IGI with SIP2 PMID:9121458
- SIP2 (Sip2p): involved in, IGI with GAL83 PMID:9121458; IGI with SIP1 PMID:9121458; IEA
- SKP1 (SCF ubiquitin ligase subunit SKP1): involved in, IPI with RAV2 PMID:11283612; IPI with RAV1 PMID:11283612
- YPT7 (Rab family GTPase YPT7): involved in, IDA PMID:32160129

Further genes annotated to more specific terms (90):
POB3, SHO1, AIP5, SRX1, VAM6, SUB1, CNN1, RPT5, CNM67, CMD1, VPS41, ASK1, SPC97, RIO1, SED5, BIK1, BUD14, DAD2, TWF1, VPS33, TIF2, PRK1, HSK3, CCL1, NCB2,
CDC33, RPT3, SLT2, SGF73, GIR2, VPS45, ARC15, DAD4, TIF4631, DBP1, TIF4632, PEP5, SLD2, ABP1, TIF1, DAD1, TUB4, DED1, SPC34, KIP3, AIM21, BNR1, KIN28, PEP3, SLA1,
SEC6, AIM3, MOT1, SPC19, SRV2, GCN4, RCF2, MRA1, SPT16, SPC42, TDA2, MIC27, DST1, RPT1, BZZ1, THO1, BIM1, BNI1, HED1, AIP1, ESS1, DAD3, SPC29, MIC26, CAP1,
SPC110, DUO1, DAM1, YIH1, GLC7, RPT6, RPT4, BUR6, MVB12, SPC98, CAP2, SLY1, VPS16, NAP1, LAS17

Identifier: GO:0043254
Parent terms: is a regulation of cellular component biogenesis; is a regulation of cellular component organization
Regulates: regulates protein-containing complex assembly
Child terms with annotated genes: negative regulation of protein-containing complex assembly (28); positive regulation of protein-containing complex assembly (42); regulation of protein polymerization (42); regulation of protein oligomerization (3); regulation of SNARE complex assembly (10); regulation of RNA polymerase II transcription preinitiation complex assembly (15); regulation of kinetochore assembly (2); regulation of proteasome assembly (1); regulation of formation of translation preinitiation complex (7); regulation of DNA recombinase mediator complex assembly (1); regulation of Atg1/ULK1 kinase complex assembly (2)
